Cyclin-dependent kinase 19 (CDK19)
Therapeutic Target Database, clinical trial target

Gene: CDK19
Synonyms: CDC2-related protein kinase 6; Cell division cycle 2-like protein kinase 6; Cell division protein kinase 19; Cyclin-dependent kinase 11; Death-preventing kinase
Class: Kinase
EC number: EC 2.7.11.22
Function: cytosol, mediator complex, nucleus, cyclin-dependent protein serine/threonine kinase activity, RNA polymerase II CTD heptapeptide repeat kinase activity, protein phosphorylation

Drugs by highest clinical status
Phase 1: SEL120
